Organism: Homo sapiens
Source: ChEA3 tissue library, ovary
Content: genes co-expressed with the factor in samples of this tissue

Co-expressed genes (300):
RP11-77K12.7, PLA2G2C, OR4A48P, RP11-456J20.1, PRDX2P2, RPAP1, CAV3, BEAN1, RP11-486O13.3, AZU1P1, C1DP4, IGHV3-25, RPL12P30, PGAM1P12, AL356585.1, AL356585.2, TRAF6P1, AC000374.1, TRIM63, MTND5P27, CFAP144P2, RPL7AP73, RP11-46B11.2, GPR101, RP11-312J18.5,
RP11-485M7.1, RPS10P20, RP11-341G5.2, MTND1P8, SIRT2, OR7E111P, RP11-369G6.2, PGAM1P9, GCNT1P1, NDUFAF4P1, AL365273.1, ASMT, DDX11L9, RP11-490H24.5, GEMIN8P4, MEIG1, BNIP3P27, BNIP3P37, HNRNPA1P53, IGLL3P, PGAM1P10, ENPP7P12, RP11-52B19.10, SIRPD, RP11-757G14.3,
CTD-2102P23.1, AC010240.2, PHB1P5, RP3-347M6.2, RP11-570L14.1, GAPDHP70, GAPDHP47, RP11-113A11.1, GNPDA2, RP11-464D20.2, KBTBD12, CARD8, RP11-655B23.1, CARM1LP, RPL5P13, RP11-455G16.1, RP11-631M6.2, ZNF705D, RP11-124D2.7, RP11-446E24.4, RP11-1G11.2, TREH, MAP1LC3BP1, RP11-386M24.4, CBX1P2,
RBM28, CELP, LL0XNC01-116E7.5, FAM9A, ZNF418, MTCO1P18, MTCO1P11, RP11-686D22.7, SLC35G5, RP11-474D14.2, NUDT7, RP11-325E14.5, PGAM1P6, TTF1, PNLIPP1, RP11-409C19.2, GAPDHP38, RP11-1099M24.7, TBX19, MYL4, FTLP14, RP11-145E5.5, CTD-2248H3.1, RP11-229P13.27, C9orf78,
RP11-583F2.1, FABP5P11, SUCLG2P4, MTHFD2P1, LL0XNC01-16G2.1, RP1-95L4.2, TAL1, PTMAP4, AC092798.2, AHCYP7, CDHR3, ZNF660, ATF4P3, ABHD1, RP11-791G16.2, POLR3GP1, KARS1P3, RP13-582O9.6, NOL6, CTD-3006G17.2, RP11-797H7.1, ASB11, NUDT22, TAS2R64P, NDE1P2,
MDS2, AC067945.3, ACRV1, TRIM68, KLF4P1, IDSP1, TSLIG1, GBA1LP, GUSBP2, BDH2P1, FHIP1A, RP11-603B24.1, TGFBR3, TEX9, AC006116.27, ACOXL, CD8B, RP11-381E24.1, RP11-163E9.2, RP11-266I3.1, GGT8P, RAPGEF2, RP13-75G22.1, MAGEC1, GABRB2,
PTTG2, MPZ, AL135791.1, RP11-192C21.1, ZBTB8OSP2, YBX1P10, RP11-678L1.1, USP17L15, RP3-375P9.2, MED28P7, MACIR, BAIAP2L1, MTND4P14, FAM8A6P, COG7, RP11-341N2.5, KRTAP5-2, GAPDHP55, RP11-134E15.2, TMEM143, SLC4A5, RP11-1134I14.2, TAF3, TBC1D3, CFAP73,
DCAF1, CCSER1, AP000357.4, EEF1DP7, HMGCLL1, RWDD4P2, RP11-123K3.4, CTD-2522E6.4, TBL1Y, CTD-3107M8.1, RP11-249L21.4, PDSS1P1, RP11-728L1.1, RP11-360K13.2, MARK2P13, RP11-286B5.1, PRPF38AP2, FNTAP1, HMGB1P1, RP11-618I10.2, RP11-66N5.2, RP3-476K8.4, CRYZP2, RP11-621H8.2, TRIM21,
BPIFB4, MS4A6E, EIF4A2P1, RP11-629O19.1, GTF2IP11, TEX13A, NFYAP1, KCTD11, CCL17, SPATA21, RP3-407E4.4, AC016561.1, ATAT1, TMIGD2, NUP160, IQCF2, TMPRSS7, TRAPPC6B, NRBF2P4, MCM6, KIAA0408, MRRFP1, CTD-2228K2.1, IQSEC2, RP11-589F4.2,
TCP11L1, ESRRAP1, RP11-337A23.5, SPIN2A, SPAG8, HMGB3P4, TLK1, SLC47A1P1, UBE2MP1, RP11-536P16.5, PRLHR, TBC1D3C, TCEA1P4, USB1, TTLL9, RP3-509I19.1, TRIM31, RP11-254B13.4, AC002075.3, ELOCP33, OR7E163P, RP11-480I12.9, SERBP1P5, AC006033.22, BTN2A2,
HNRNPUP1, USP17L19, UCP3, CH507-9B2.4, RP11-214K3.5, FARP2, AC005102.1, GOT2, TBCAP1, OSTCP5, MTCO3P21, HNRNPA1P17, ASPRV1, TMEM80, SLC17A8, NALCN, KCNK17, PABPC1P1, ENPP7P8, RP11-288K12.1, KRTAP5-1, ZBTB3, RP11-321N4.5, XKR5, ANXA2R,
RNF138P1, HEPACAM2, ZMAT1, PITPNM2, RP11-47F1.1, RP11-788M5.3, RP11-792A8.1, HTN3, RP11-10L12.2, LYPD5, AK8, TMEM234, MECOM, CKS1BP6, LUZP2, KRTAP5-11, PMS2P11, NAV3, RP11-43F13.1, LINC00680, SMAP2, GTF2IP8, VPS35L, RP11-795F19.5, DPY19L1P1

Transcription factor: VSX1 (visual system homeobox 1)
